PMC10815595__F1
Homo sapiens, Harmonizome dataset PFOCR Pathway Figure Associations 2024

HBV-HCC pathways of top 10 downregulated miRNAs (Pathway Figure Optical Character Recognition, )

Study: PMC10815595
Link: https://pfocr.wikipathways.org/figures/PMC10815595__F1.html
Set type: pathway
Association: protein-pathway associations extracted from figures in published literature
Measurement: association by literature curation

Genes (17):
- BCL2 (BCL2 apoptosis regulator)
- CDK2 (cyclin dependent kinase 2)
- CDKN1A (cyclin dependent kinase inhibitor 1A)
- CHUK (component of inhibitor of nuclear factor kappa B kinase complex)
- E2F1 (E2F transcription factor 1)
- FAS (Fas cell surface death receptor)
- GRB2 (growth factor receptor bound protein 2)
- JUN (Jun proto-oncogene, AP-1 transcription factor subunit)
- KRAS (KRas proto-oncogene, GTPase)
- MAPK3 (mitogen-activated protein kinase 3)
- MYC (MYC proto-oncogene, bHLH transcription factor)
- NFKB1 (nuclear factor kappa B subunit 1)
- RB1 (RB transcriptional corepressor 1)
- SRC (SRC proto-oncogene, non-receptor tyrosine kinase)
- TGFBR1 (transforming growth factor beta receptor 1)
- TP53 (tumor protein p53)
- VDAC3 (voltage dependent anion channel 3)
